microRNA set: positive regulation of immune complex clearance by monocytes and macrophages (GO:0090265)
Species: Homo sapiens
Database: miEAA, GO Annotations indirect mature

microRNAs (18):
hsa-miR-128-3p, hsa-miR-192-3p, hsa-miR-214-5p, hsa-miR-2467-3p, hsa-miR-3125, hsa-miR-335-5p, hsa-miR-3916, hsa-miR-4539, hsa-miR-4633-5p, hsa-miR-4680-5p, hsa-miR-532-5p, hsa-miR-618, hsa-miR-6514-3p, hsa-miR-6811-3p, hsa-miR-6847-5p, hsa-miR-6859-5p, hsa-miR-744-3p, hsa-miR-922
